phosphorylase kinase activity
Rattus norvegicus, Gene Ontology annotations

Catalysis of the reaction: 4 ATP + 2 phosphorylase b = 4 ADP + phosphorylase a.

Identifier: GO:0004689
Synonyms: phosphorylase kinase, intrinsic catalyst activity
Parent terms: is a calcium/calmodulin-dependent protein kinase activity
Aspect: molecular function
Evidence codes: IBA biological aspect of ancestor; IDA direct assay; IEA electronic annotation; ISO sequence orthology; TAS traceable author statement

Genes annotated directly (2):
- Phkg1 (phosphorylase kinase catalytic subunit gamma 1): enables, IDA PMID:3953807; IDA PMID:6281247; TAS PMID:8419323; IEA; 2 more
- Phkg2 (phosphorylase kinase catalytic subunit gamma 2): enables, IDA PMID:1370475; IDA PMID:6281247; IDA PMID:6809757; IEA; 2 more
